Organism: Rattus norvegicus
Source: Rat Genome Database disease ontology annotations
Further genes annotated only to more specific terms: 347
Evidence codes: ISO sequence orthology

Genes annotated directly (1):
- Cd59b (CD59b molecule): ISO from CTD PMID:31618666

Disease: Skin Manifestations
Dermatologic disorders attendant upon non-dermatologic disease or injury.
Identifier: DOID:9007472
Synonyms: Skin Manifestation
Parent terms: is a Signs and Symptoms
Child terms with annotated genes: purpura (76); Striae Distensae (27); Livedo Reticularis (7); Cafe-au-Lait Spots (148); Jaundice (80); Pallor (7); Pruritus (28); Facial Dysmorphism, Immunodeficiency, Livedo, and Short Stature (1); Immunodeficiency 111 (1); Ecchymosis (5)
